ML355 Analog
Homo sapiens, Probes & Drugs

Targets (4):
- FTL (ferritin light chain): biochemical pActivity 4.7
- GAA (alpha glucosidase): biochemical pActivity 4.75
- MAPT (microtubule associated protein tau): biochemical pActivity 4.7
- RORC (RAR related orphan receptor C): biochemical pActivity 4.95
